chromosome disjunction defective
Caenorhabditis elegans, WormBase phenotype annotations

Chromosomes fail to segregate away from their homolog, resulting in gametes with no or extra copies of the chromosome.

Identifier: WBPhenotype:0001174
Parent terms: is a meiotic chromosome segregation variant; is a aneuploidy; is a meiotic chromosome organization variant
Child terms with annotated genes: autosomal nondisjunction meiosis (6); X chromosome nondisjunction (183)

Genes whose perturbation gives this phenotype (4):
- air-1 (Aurora kinase): (RNAi) WBPaper00003325
- gna-2 (glucosamine-phosphate N-acetyltransferase): (allele) WBPaper00028588
- him-14 (MutS protein homolog him-14): (allele) WB:WBVar00088021
- sep-1 (Separin homolog sep-1): (allele) WBPaper00031064; (allele) WBPaper00040142

Further genes annotated to more specific terms (181):
arp-6, arx-5, atl-1, brc-1, brd-1, bud-13, C05C10.5, C17G10.1, C30G12.6, C34B2.4, C34F6.1, C37F5.2, capg-1, cec-5, cep-1, chk-2, chkr-2, cids-1, cids-2, cki-2, clec-64, coh-1, coh-3, cra-1, ctf-4,
dcr-1, deb-1, dhc-1, dpy-21, dpy-26, dpy-28, dsb-1, duo-1, egl-50, emb-26, emb-30, eri-1, eri-3, eri-5, ess-2, F13D12.5, F25G6.9, F33H2.6, F46A9.15, F56C9.12, F56F4.t1, fbf-2, fbxa-108, fkb-7, fzy-1,
gcna-1, gldr-2, gpr-1, gpr-2, gsp-2, gtsf-1, H31G24.3, hcp-2, her-1, hil-5, him-1, him-10, him-11, him-13, him-17, him-19, him-2, him-3, him-4, him-5, him-6, him-7, him-8, hmg-20, hpo-9,
hrpk-1, htp-1, htp-2, htp-3, htz-1, hus-1, icd-2, ife-2, K02B12.t1, K04C2.t3, klp-15, klp-16, klp-18, klp-3, klp-7, lab-1, lex-1, lin-1, linc-30, lipl-5, lips-9, mbk-2, mdf-1, mdf-2, mei-1,
mei-2, mel-26, mesp-1, mina-1, mob-4, moc-3, mre-11, mrg-1, mrt-2, mut-3, mut-7, nhr-2, nos-2, npp-18, ogr-2, old-2, parg-1, pept-3, piga-1, plk-2, ppfr-1, prp-38, prp-8, rad-4, rad-50,
rad-51, raga-1, rde-2, rde-3, rec-8, rfs-1, rpa-2, rrf-3, rsa-1, sao-1, scc-1, set-2, sgo-1, skr-1, skr-12, skr-13, skr-2, sld-2, smc-3, smc-5, smk-1, spig-18, srgp-1, such-1, sws-1,
syp-1, syp-2, syp-3, T07G12.20, T07G12.21, T24F1.10, tac-1, thoc-2, top-1, ula-1, unc-71, unc-86, vig-1, viln-1, W09G3.7, W09H1.4, W09H1.9, wbp-11, xnd-1, xpf-1, Y43E12A.3, Y53C12B.1, Y66D12A.16, zhp-1, zhp-2,
zhp-3, zhp-4, zim-1, zim-2, zim-3, ZK177.14
